Transcription factor: ZNF189 (zinc finger protein 189)
Species: Homo sapiens
Database: TransmiR v3, ChIP-seq

Level 1: binding at a predicted promoter (101):
- hsa-mir-940
- hsa-mir-3123
- hsa-mir-6770-2
- hsa-mir-4999
- hsa-mir-5087
- hsa-mir-7152
- hsa-mir-4531
- hsa-mir-99a
- hsa-mir-4793
- hsa-mir-125b-2
- hsa-mir-10397
- hsa-mir-486-1
- hsa-mir-615
- hsa-mir-6832
- hsa-mir-548s
- hsa-mir-8063
- hsa-mir-548al
- hsa-mir-3680-2
- hsa-mir-4287
- hsa-mir-3188
- hsa-mir-4530
- hsa-mir-9-3
- hsa-mir-1284
- hsa-mir-6851
- hsa-mir-3919
- hsa-mir-3678
- hsa-mir-9986
- hsa-mir-3155a
- hsa-mir-3200
- hsa-mir-11181
- hsa-mir-6796
- hsa-mir-3613
- hsa-mir-6762
- hsa-mir-320c-2
- hsa-mir-492
- hsa-mir-563
- hsa-mir-197
- hsa-mir-3677
- hsa-mir-1237
- hsa-mir-1245a
- hsa-mir-150
- hsa-mir-6511a-2
- hsa-mir-7846
- hsa-mir-1538
- hsa-mir-4647
- hsa-mir-3183
- hsa-mir-3913-2
- hsa-mir-4802
- hsa-mir-6776
- hsa-mir-6724-4
- hsa-mir-4677
- hsa-mir-6724-2
- hsa-mir-6773
- hsa-mir-16-1
- hsa-mir-6131
- hsa-mir-6069
- hsa-mir-7-1
- hsa-mir-6505
- hsa-mir-15a
- hsa-mir-146b
- hsa-mir-5696
- hsa-mir-877
- hsa-mir-129-2
- hsa-let-7c
- hsa-mir-1288
- hsa-mir-4635
- hsa-mir-4667
- hsa-mir-634
- hsa-mir-3180-2
- hsa-mir-4522
- hsa-mir-3927
- hsa-mir-603
- hsa-mir-12136
- hsa-mir-10401
- hsa-mir-4632
- hsa-mir-3913-1
- hsa-mir-6724-1
- hsa-mir-5004
- hsa-mir-1180
- hsa-mir-6737
- hsa-mir-4757
- hsa-mir-6742
- hsa-mir-3134
- hsa-mir-5684
- hsa-mir-1184-1
- hsa-mir-5703
- hsa-mir-196b
- hsa-mir-670
- hsa-mir-3606
- hsa-mir-3648-1
- hsa-mir-5690
- hsa-mir-3977
- hsa-mir-378j
- hsa-mir-4638
- hsa-mir-6724-3
- hsa-mir-10396b
- hsa-mir-6819
- hsa-mir-4669
- hsa-mir-6730
- hsa-mir-942
- hsa-mir-5194

Level 2: binding at a promoter supported by high-throughput data (89):
hsa-let-7f-2, hsa-let-7i, hsa-mir-101-2, hsa-mir-103a-2, hsa-mir-1178, hsa-mir-1227, hsa-mir-1236, hsa-mir-1243, hsa-mir-1273d, hsa-mir-1273h, hsa-mir-1278, hsa-mir-1285-1, hsa-mir-1306, hsa-mir-198, hsa-mir-2277, hsa-mir-30c-1, hsa-mir-30e, hsa-mir-3140, hsa-mir-3146, hsa-mir-3157, hsa-mir-3177, hsa-mir-3192, hsa-mir-3193, hsa-mir-320a, hsa-mir-320b-2,
hsa-mir-324, hsa-mir-3618, hsa-mir-3654, hsa-mir-3912, hsa-mir-4453, hsa-mir-4458, hsa-mir-4470, hsa-mir-4511, hsa-mir-4515, hsa-mir-4523, hsa-mir-4642, hsa-mir-4646, hsa-mir-4655, hsa-mir-4657, hsa-mir-4665, hsa-mir-4730, hsa-mir-4779, hsa-mir-4797, hsa-mir-4803, hsa-mir-499a, hsa-mir-5089, hsa-mir-548d-1, hsa-mir-548h-3, hsa-mir-548l, hsa-mir-548o-2,
hsa-mir-551b, hsa-mir-555, hsa-mir-558, hsa-mir-5585, hsa-mir-5697, hsa-mir-5706, hsa-mir-580, hsa-mir-582, hsa-mir-586, hsa-mir-589, hsa-mir-592, hsa-mir-628, hsa-mir-630, hsa-mir-6508, hsa-mir-6734, hsa-mir-6735, hsa-mir-6741, hsa-mir-6755, hsa-mir-6757, hsa-mir-6766, hsa-mir-6789, hsa-mir-6797, hsa-mir-6802, hsa-mir-6803, hsa-mir-6804,
hsa-mir-6844, hsa-mir-6854, hsa-mir-6866, hsa-mir-6869, hsa-mir-6870, hsa-mir-6878, hsa-mir-6881, hsa-mir-6889, hsa-mir-7106, hsa-mir-761, hsa-mir-769, hsa-mir-7851, hsa-mir-8082, hsa-mir-98
